Relations of Homo sapiens C8G in curated interaction databases, through Pathway Commons

C8G interacts with AGPAT1 (BioGRID) [PMID 33961781]; C5 (IntAct) [PMID 30552328]; C6 (IntAct) [PMID 30552328]; C7 (IntAct) [PMID 30552328]; C8A (IntAct/BioGRID/HPRD) [PMID 10387094, 11041874, 21454577, 30552328]; C8B (IntAct/HPRD) [PMID 10387094, 21454577, 30552328]; C9 (IntAct) [PMID 30552328]; CEMIP2 (IntAct/BioGRID) [PMID 28514442, 33961781]; EDEM2 (IntAct/BioGRID) [PMID 28514442, 33961781]; HNF4A (BIND) [PMID 14988562]; ONECUT1 (BIND) [PMID 14988562]; RHBDD1 (BioGRID) [PMID 33961781]; S1PR2 (IntAct/BioGRID) [PMID 28514442, 33961781]; SEC24B (IntAct/BioGRID) [PMID 28514442, 33961781]; SH3GL1 (IntAct/BioGRID) [PMID 28514442, 33961781]; SH3GL2 (BIND) [PMID 14737190]; UBQLN2 (IntAct/BioGRID) [PMID 32296183].
C8G is in a complex with C6 (IntAct) [PMID 14681455, 26489954, 26841837, 30552328, 34667172]; C7 (IntAct) [PMID 14681455, 26489954, 26841837, 30552328, 34667172]; C8A (IntAct) [PMID 14681455, 26489954, 26841837, 30552328, 34667172]; C8B (IntAct) [PMID 14681455, 26489954, 26841837, 30552328, 34667172]; C9 (IntAct) [PMID 14681455, 26489954, 26841837, 30552328, 34667172].